GOBP_PHOSPHORUS_METABOLIC_PROCESS
Mus musculus, MSigDB 2026.2.Mm, GO biological process

phosphorus metabolic process

Exact source: GO:0006793

Members (1109):
Dolk, Nudt11, Pde4b, Me2, Npr1, Pla2g4f, Serinc2, Cant1, Adcy3, Ddit4, Plppr2, Cnp, Cacnb4, mt-Nd3, B4galnt2, Adpgk, Lrrk2, Selenon, Impdh1, Mppe1, Adcyap1, Sult2a1, Lcat, Eif6, Nr1h4,
Pla2g2d, Hsd11b1, Pde4c, Lpin1, Dtymk, Acot5, Enpp7, Fabp5, Samhd1, Sult2a2, Hrh3, Gpd2, Pfkfb1, Khk, Pi4k2a, Ipmk, Adora2b, Lacc1, Ppat, Atp5mc3, Etnk2, Ncf2, Acnat1, Pcca, Parp1,
Grk3, mt-Nd5, Psen1, Adcy10, Mboat1, Fgfr4, Gapdhs, Atp5mf, Nudt2, G6pc1, Gphn, Ndufa12, Fpgt, Tktl2, Ednrb, Sh3glb1, Ptdss2, Tpk1, Pnpla7, P2ry1, Dpys, Pnp2, Pip4p1, Mdh2, Nme7,
Cmas, Mttp, Ndufab1, Aco1, Ins2, Vnn1, Galt, Gnai3, Ndufb11, Tpi1, Uprt, Aldh1l2, Nudt8, Csl, Dck, Plppr1, Nnmt, Naxe, Tkfc, Pitpnm2, Sult2a4, Dlat, Prdx6b, Antkmt, G6pdx,
Adss2, Nudt18, Alpi, Nt5el, Hexb, Opa1, mt-Nd4, Slc25a22, Npr2, Ier3, Atp5f1d, Ppard, Amdhd2, Mdh1b, Hprt1, Sptlc2, Ocrl, Atg14, Eno3, Pik3c2b, Letmd1, Aldoa, Pdgfb, Smpd2, Tmem150a,
Urah, Myog, Pde7b, Ogdh, Pcsk9, Src, Ak2, Cad, Paics, Pten, Plek, Prkaa1, Nudt9, Smpd4, Tspo, Mcee, Plpp3, Uck1, Hpca, Ndufc1, Gapdhrt2, Impa1, Ndufs2, Gpi1, Enpp1,
Prps2, Fitm2, Hnf4a, Pigyl, Tkt, Pnpla8, Dld, Trp53, Lyst, Ugdh, Arnt, Flcn, Slc25a42, Adcyap1r1, Acsl3, mt-Nd4l, Upp1, Slc25a11, Pigp, Pid1, Gnb3, Hspa12a, Mmut, Ctps2, Efl1,
Ndufc2, Nt5c1b, Cers4, Pde4a, Inpp5a, Entpd6, Ndufs6, Rbks, Vac14, Cmah, Mtmr1, Slc2a6, Nanp, Sult2b1, Slc25a10, Prps1l1, Pik3r4, Kat5, Guca1a, Acp6, Ippk, Trem2, Pik3r5, Vdac1, Hdac4,
Hk3, Sptlc1, Acat1, Pgk2, Slc30a5, Rab38, Fasn, Inpp5e, Itpa, Pyurf, Uvrag, Gne, Upp2, Ndufb2, Pnpla6, Bend3, Pdk4, Pon1, Prkaca, Plpp2, Nkx2-1, Gpr87, Ido2, Pla2g1b, Fgf7,
Glyat, Apoa4, Ampd3, Uap1, Alox15, Coasy, Gm45837, Gucy1b1, Ogt, Mocos, Pdhb, Prkcd, Hspa8, Plpp5, Nudt19, Esrrb, Enpp2, Pde5a, Ip6k3, Npr3, Gusb, Pgam1, Itpk1, Nudt14, G6pd2,
Prkg1, Plaat3, Pank2, Mir1a-2, Pgs1, Hint1, Gm4952, Plcb1, Dhdds, Mpc2, Myc, Pisd, Nagk, Atp5f1e, Prdx6, Pik3c2g, Nme5, Got1, Crls1, Baat, Xpo4, Flvcr1, Atp5mg, Gper1, Uggt1,
Abcc6, Cox11, Dnm1l, Nudt5, Thtpa, Slc4a1, Ckmt1, Ampd2, Degs1l, Atp5mc1, Pmvk, Chrm5, Gpat4, Pdpr, Mvk, Pgap3, P2rx7, Aox1, Acot4, Ak1, Agpat2, Lpgat1, Ndufb7, Adcy6, Atp7a,
Rundc3a, Inpp5d, Suclg1, Pla2g5, Pip5k1a, Cartpt, Cdipt, Rrm2b, Acot8, Nudt16, Adcy4, Bad, Naaa, Lpcat4, Pgam2, Pgm1, Angptl3, Vcp, Col6a1, Adcy7, Far2, Arrb1, Prkag1, Pank4, Noct,
Plch1, Ppcdc, Gucy2g, Cs, Cln3, Ndufb8, Prpsap2, Ptafr, Lipa, Dhrs7b, Pgk1, Elovl5, mt-Atp8, Pigm, Nadsyn1, Rrm2, Dnajc19, Pigu, Ak4, Plpp1, Ak9, Gfpt2, Parp14, Gk5, Ndufb3,
Pnp, Smpd1, Uckl1, Adgrf5, Fdps, Plcb2, Sult2a6, Nmnat3, Snca, Synj2, Dhodh, Cmpk1, Il3, Pla2g4e, Fuom, Ip6k2, Vapa, Nme2, Hmgcs2, Slc37a2, Sirt4, Dbt, Gdpd1, Bckdhb, Slc19a3,
Tafazzin, Il4, Atp5pb, Fabp3, Serac1, Mtmr3, Plaat5, Nmrk2, Pde4d, Pgp, Abca3, Pigs, Pik3ca, Mtm1, Hadha, Nampt, Adsl, Atm, Sdhc, Acaa2, Hsd17b4, Arv1, Pth1r, Pfkfb2, Pfkm,
Slc25a18, Kars1, Gimap7, Suclg2, Ndufb10, Prpsap1, Abca8b, Ggps1, Ckm, Pygl, Tgfb1, Fitm1, Pla2g15, Pla2g6, Prkaa2, Pdha1, Dgkg, Gpam, Scp2, Acot11, Dcakd, Tk2, Pde1a, Elovl3, Mas1,
Ldlr, Macroh2a1, Itpka, Eno4, Insr, Prkag3, Ncor1, Gk, Pdk1, Mboat7, Agpat4, Umps, Sult2a7, Elovl4, Mtch2, Ndufa10, Fdft1, Adcy9, Atp2b2, Stoml2, Bloc1s6, Pgd, Atp5me, Ncf1, Mgat1,
Ckmt2, G6pc3, Ppara, Ak3, Mfsd2a, Gmppa, Fbp1, Pld1, Ntsr1, Pigg, Capn2, Ajuba, Acsm2, Lipc, Abhd5, Pip4k2b, Elovl6, Pigq, Atp1a2, Slc27a3, Pfkfb3, Rfk, Prps1, Ndufb5, Pi4k2b,
Gnpat, Pck1, Mpc1, Sh3yl1, Pip5k1c, Epha2, Dguok, Lrat, Prxl2c, Ckb, Gde1, Shpk, Mocs1, Lclat1, Urad, Sphk2, Plce1, Stard7, Cds2, Abca2, Mlxipl, Pip4k2a, Pdk3, Foxk2, Tigar,
Slc25a25, Acsm1, Pank1, Gata6, Mecp2, Ttc7b, Ndufa9, Sult2a5, Acp3, Uap1l1, Rpe, Dut, Pigh, Pigx, Acsm4, Atp6v1a, Pgls, Pgm3, App, Pou1f1, Ido1, Pde10a, Idi1, Fam20c, Pcyt2,
Fut8, Grk2, Pigw, Pdk2, Dgkd, Acot1, Fkrp, Pigl, Gapdh, Gcdh, Plppr4, Pip5k1b, Gpd1l, Dgkk, 1700009N14Rik, Ndufa5, Kmo, Gmps, Ppcs, Bpnt2, Cox6b2, Pdgfa, Pcx, Pth2, Abhd12b,
Pcyt1b, Sp7, Pikfyve, Arl2, Dgki, Nmnat1, Lipi, Inpp5j, Ak5, Pla2g12b, Slc25a35, Ola1, Chpt1, Pign, Pip4k2c, Dbi, Abhd16b, Ppip5k2, Nt5c3, Fis1, Bcl2l13, Ptpmt1, Me1, Plb1, Nr1h2,
Smpdl3b, Pde9a, Ank, Mtor, Pmm2, Mlycd, Myh9, Ndufa13, Agpat5, Sdhd, Nadk2, Ndufs3, Ttc7, Idh1, Ins1, Gucy2d, Rd3, Gart, Gnpda1, Aspg, Smpdl3a, Ldhc, Acss2, Elovl7, Hycc1,
Slc25a12, Cwh43, Pitpnm1, Htr2b, Pdxp, Htr2a, Ndufv3, Osbp, Hmgcr, Atpsckmt, Chkb, Nudt10, Adk, Abhd4, Gmpr, Dpyd, Chka, Pde8b, Ugp2, Gucy2c, Fig4, Gucy2e, Impa2, Aldoart2, Atp6v1b1,
Chp1, Clpx, Zranb1, Pals1, Dpm3, Synj1, Prkn, Ndufs4, Inpp1, mt-Nd6, Atp6v1b2, Pigb, Pigo, Galm, Pik3cb, Pcyt1a, Aldh1l1, Pank3, Nmnat2, Eno1, Napepld, Adnp, Rasl2-9, Pik3cd, Gnat1,
Dhrsx, Dcxr, Mboat2, Flad1, mt-Nd1, Git1, Nt5m, Liph, Pigc, Hdhd5, Entpd7, Sult2a8, Ucp2, Pla2g2c, Mlst8, Oxct2a, Fgfr1, Ldhb, mt-Atp6, Sdhb, Ada, Idi2, Enpp5, Rptor, Pigf,
Csgalnact1, Smg1, Igf1, Aprt, Galk2, Atp5f1b, Cyp2w1, Serinc1, Oga, Pde7a, Nt5c2, Inpp5k, Entpd1, Nt5c1a, Plppr3, mt-Nd2, Mir1a-1, Aldoc, Dgat1, Srd5a3, Myh6, Plcd1, Tamm41, Nt5c, Fabp1,
Cers1, Pnliprp2, Pde8a, Sult1c1, Nr1h3, Inppl1, Mocs3, B3galnt2, Oas1a, Nudt17, Gucy1b2, Pla2g2f, Pfkp, Atic, Naprt, Crot, Aspdh, Foxk1, Smpd5, Atp5pf, Oxsm, Uox, Ndufb6, Slc25a19, Eno2,
Lpcat1, Dlst, Slc25a51, Smpd3, Pip4p2, Abhd16a, Atp5pd, Hddc2, Acot12, Fam210b, Pip5kl1, Pdxk, Sult1b1, Sucla2, Proca1, Abhd6, Dpm1, Ostn, Papss1, Acsl6, Acss1, Fhit, Art2b, Elovl1, Yap1,
Kdsr, Cps1, Ndufa6, Pla2g12a, Etnppl, Atp5if1, Bckdk, Ndufb9, Pfkl, Mvd, Abca8a, Bckdha, Gdpd3, Plch2, Papss2, Trim63, Pigv, Abhd8, Dnajc30, Pik3r1, Dgkh, Atp5po, P2ry6, Prps1l3, Gnpda2,
Acot2, Acacb, Ndufb1, Trex1, Myh7, Nadk, Gpcpd1, Etnk1, Ptger2, Pld6, Rhoq, Cda, Pla2g4b, Mocs2, Dgkb, Ndufs5, Ndufa2, Nudt15, Haao, Entpd8, Lhcgr, Ndufs7, Sdha, Plcd4, Acsm5,
Pgap1, Aldob, Ppip5k1, Idh2, Adcy2, Degs1, Nppa, Grpel2, Gfpt1, Nans, Pals2, Ptger4, Tmem38b, Inpp5b, Nupr1, Arf1, Oasl2, Ctps1, Rpia, Acaca, Pla2g4a, Nudt4, Xdh, Hnf1a, Far1,
Nfe2l1, Acnat2, Asah1, Gk2, Cyb5r4, Uchl1, Gpd1, Entpd2, Ndufa11, Extl2, Sarm1, Agpat3, Entpd5, Pfkfb4, Bpgm, Gtpbp1, Plcl2, Htr2c, Rab23, Cd244a, Gmpr2, Cfh, Cdadc1, Slc25a13, Gykl1,
Hif1a, Tnfaip8l3, Atp5f1a, Nudt7, Gpat2, Rora, Acsl1, Pgap2, Abhd12, Guk1, Gucy1a2, Cert1, Adcy8, Dgat2, Upb1, Pigt, Fcsk, Dgkz, Cln8, Fmo2, Mfn1, Pemt, Phb2, Myh8, Gale,
Gucy1a1, Acot7, Phex, Nme1, Acsl5, Acsl4, Ndufa7, Tgds, Apoa2, Mtmr9, Jmjd8, Hspa1a, H6pd, Sult1e1, Shmt1, Galr2, Pnpo, Ifng, Nppb, Zbtb20, Nme6, Psap, Impdh2, Tyms, Ndufv1,
Sptssa, Ndufa1, Slc25a16, Fam3a, Hycc2, Nt5e, Bcl2l1, Sult2a3, Pgap4, Parg, Kynu, Them5, Ndufv2, Gm6993, Plaat1, Hspa1b, Sgpp1, Pld2, Pklr, Gmppb, Acadsb, Slc1a3, Pik3cg, Ehhadh, Isyna1,
Fdx1, Pik3c2a, Abcd1, Ptdss1, Alox8, Nme9, Nudt12, Tk1, Lpcat3, Adss1, Pla2g4c, Gnpnat1, Ndufb4, Pdhx, Dnph1, Slc19a2, Mdh1, Bscl2, Galk1, Selenoi, Qprt, Lpcat2, Plcb3, Dgke, Sgms1,
Piga, Tmsb4x, Nqo1, Acly, Gdpd2, Mtmr2, Pck2, Pla2g4d, Acsm3, Mtmr6, Dctpp1, Pigk, Tbpl1, Pi4ka, Apoa1, Inpp4b, Ctns, Agap2, Plpp4, Pfas, Entpd3, Inpp5f, Ep300, Gck, Avpr1b,
Mccc2, Spata18, Dgka, Acot9, Ldhd, Pdha2, Slc35c1, Hmgcs1, Ces1d, Ppa2, Rhoa, Ndufs8, Mtmr4, Lpcat2b, Naxd, Atp1b1, Nme4, Pik3c3, Becn1, Afmid, Hkdc1, Sacm1l, Gpat3, Cept1, Ddhd1,
Inpp4a, Zbtb7a, Cmpk2, Gpaa1, Nppc, Nmrk1, Abcc9, Alpl, Dera, Pla2g3, Plcg1, Dctd, Itpkc, Rnf7, Pla2g7, Mtmr7, Nudt3, Pitpnc1, Prkag2, Mthfd1, Pkm, Apoc2, Got2, Ran, Pdp1,
Nme3, Itpkb, Adcy5, Hk2, Acat2, Pi4kb, Hmgcl, Sirt6, Ptprq, Cds1, Gda, Gfus, Actn3, Stat3, Ube3c, Samd8, Atp5f1c, Pla2g10, Efr3b, Ndufa8, Guca2b, Map2k1, Pmm1, Entpd4, Ip6k1,
Hk1, Enpp3, Rrm1, Bpnt1, Ndufs1, S100a1, Nnt, Gapdhrt, Dip2a, Pigz, Plcg2, Pnpla3, Ppp2ca, Pth, Slc4a4, Mapk1, Uck2, Apoc1, Mpi, Taldo1, Gars1, Atg5lrt, Sgms2, Gucy2f, Fignl1,
Abhd3, Nus1, Gmds, Plscr1, Serinc5, Dgkq, Tymp, Plpp6, Pla2g2e, Cbfa2t3, Erbb4, Slc4a7, Dpm2, Uxs1, Acot3, Acot6, Agpat1, Mfsd8, Ndufa3, Ptger3, Adcy1, Uggt2, Myh3, Plppr5, Scarb1,
Cers5, Acot10, Rnaseh2b, Ampd1, Nfs1, Oc90, Plcl1, Atp5mc2, Ppargc1a
